# response to zinc ion (GO:0010043)

Organism: Caenorhabditis elegans
Source: WormEnrichr library GO Biological Process AutoRIF Predicted zscore
Set type: genes predicted for the term from their co-expression with genes already linked to it

Genes (200):
aat-3 act-2 aph-1 bath-39 bath-41 bath-42 bbs-4 bbs-5 blos-8 bro-1 bub-3 bus-17 bus-18 C03A3.1 C03C10.5 C04A11.2 C06C3.4 C06E7.88 C17E7.13 C23F12.4 C24B5.4 C27C12.4 C32H11.16 C49F5.13 C49F5.3
cank-26 capg-2 cdk-1 cdl-1 ceh-45 ceh-83 ces-1 chtl-1 cic-1 cpi-2 cutl-10 cutl-13 cutl-9 cyb-1 cyb-3 D2030.8 ddx-17 dsl-6 dut-1 DY3.8 dylt-2 EEED8.3 efl-1 ehn-3 eif-2Bbeta
ekl-5 ent-1 ent-6 erd-2.1 ergo-1 eyg-1 F08C6.5 F10E9.3 F11C1.7 F13E9.11 F14H3.5 F19G12.11 F19G12.3 F25H9.2 F26D2.15 F32D1.3 F32D8.14 F33D11.10 F33H2.8 F36H5.10 F37B4.10 F46F11.7 F46G11.6 F48F7.3 F52B10.3
F54E2.2 F56B3.2 F59B2.9 fax-1 fbxa-137 fbxb-77 fbxc-20 fzy-1 gdi-1 grp-1 gtf-2E2 hel-1 hlh-13 hrpf-2 ifta-2 igcm-4 imp-1 jmjd-2 K02E10.4 K02E10.6 K10B2.4 K12G11.6 lag-1 let-92 lin-53
lin-65 lmn-1 lsd-1 M01E5.3 M03F4.6 mcm-3 mcm-4 mcm-6 mcm-7 mdf-2 meg-2 mei-1 mks-2 mksr-1 mksr-2 mob-4 mrg-1 nasp-2 nhr-122 nhr-150 nhr-93 nphp-1 npp-18 nspg-5 nstp-10
ostb-1 paa-1 patr-1 pbs-7 pcm-1 pcn-1 pen-2 pigv-1 pigx-1 pkn-1 pos-1 prp-19 prps-1 R01H2.8 R07E5.17 R09F10.3 R12B2.2 R12E2.8 ran-1 rif-1.1 rnr-1 rnr-2 rsp-6 rtfo-1 scpl-3
slc-17.2 srm-1 str-6 T02G5.4 T04D3.5 T04G9.4 T09B9.1 T09F5.1 T22C1.6 T24E12.2 tba-1 tbb-1 tbg-1 tbp-1 tctn-1 thk-1 tmem-231 tost-1 trcs-2 tsp-12 ubc-9 unc-3 unc-42 unc-69 ven-1
W02D7.5 W02D7.6 W04H10.5 wdr-5.1 Y105C5A.1268 Y105E8A.34 Y106G6H.6 Y17D7C.6 Y17G9B.11 Y23H5B.8 Y40A1A.3 Y41D4B.6 Y45F10B.59 Y47G6A.32 Y51H7C.12 Y71F9AR.2 Y9C9A.5 ZC13.1 ZC168.2 zen-4 ZK1225.1 ZK792.7 ZK813.5 ZK973.11 zmp-5
